Organism: Mus musculus
Source: miEAA, miRWalk GO mature

microRNAs (8):
mmu-let-7b-5p, mmu-miR-24-3p, mmu-miR-26a-5p, mmu-miR-30e-5p, mmu-miR-340-5p, mmu-miR-223-3p, mmu-miR-425-5p, mmu-miR-155-5p

microRNA set: GO0016209 antioxidant activity
